laterorostral part of entorhinal cortex
Homo sapiens, Harmonizome dataset Allen Brain Atlas Prenatal Human Brain Tissue Gene Expression Profiles

Set type: tissue
Association: gene-tissue associations by differential expression of gene across tissues
Measurement: gene expression by microarray

High expression (1641):
TSACC, GRIN2D, ABCA8, SPATA25, TCL1A, ADAMTS20, CTRC, PAGE4, GNRHR, ARHGEF25, MYL2, CDKL3, VCF1, OR2A1, DMRT1, C11orf86, ZNF548, NRG4, OR5P2, ZPBP2, ZNF630, CDK20, YPLR6490, EDC4, CRHR2,
OR52K2, C12orf71, NUTM2E, LOC389831, HGD, DGCR5, PIWIL4, WDR72, DCST1, FLJ22184, LIMS2, MUC4, SERTAD2, KLHDC10, ARMCX5, GPR3, MST1P2, ZNF697, DUSP9, TAFA2, FLJ38379, POU5F2, CDSN, SLFN12L, CDR1,
MST1, SEMG1, ALKAL2, NRCAM, CSH1, GPR119, PKP1, GZMM, CYP2A13, OR8K1, RNPS1P1, CCR6, AQP4-AS1, SLC16A7, GPR78, HDDC3, PDILT, PTPN5, MAP3K11, NXNL1, TMEM63B, TMEM72, CNGB1, ALPP, WASH2P,
POLE, NAXD, MMP10, FOXE1, CACNA1A, KIAA0087, OR1D2, LOC554174, IL18BP, CELA3A, LINC00668, ASB12, FOXQ1, CDPF1, LRRC26, PHF12, FBXO47, LOC728175, FRMD1, EPHB4, GGT3P, CCR9, ACTRT1, SLC25A5-AS1, OR13A1,
MINK1, LOC646976, SCGB2A2, AFG2B, GPR84, KMT2D, MAMSTR, RTBDN, NOL6, UCHL3, ZIM2, OR3A3, IL37, PRAMEF7, FOXA3, TEX44, GFM2, ZNF646, TCL6, CEP164, OR6M1, KLHL31, CLCNKA, CDH24, BPIFA3,
TARBP2, ARHGAP27, GHSR, OR51B5, OR9Q2, MPPE1, NKAPL, HTR6, KLHL11, DCAF8L2, GPR150, FOXI2, LCE3E, CCT8L2, NBPF7P, BEST4, KIAA1143, GGT1, ADAM29, ACTRT2, LIG3, ALS2CL, FIMP1, TMPRSS11E, OR8H1,
OR6Y1, ARHGEF28, WWOX, TIMM50, DNAJC12, GCKR, SLC46A1, NUDT17, CACNA1B, LOC100288560, OR2A14, UCN3, CEACAM1, AGBL3, TRIM64B, TTTY13, ADAD2, OR5K4, ACSM2B, NUMBL, OPRL1, ABCG8, CIDEB, OR2Y1, LINC00052,
SPMIP8, PRDM7, ZNF519, NXF3, ZNF627, GPR156, KCNS1, VESTAR, CD300LB, TSPAN10, NDUFS5P7, CDC42EP3, LCE4A, AMZ2P1, OPTC, OR8B8, SLC10A3, GPR45, TBATA, CASQ2, TMEM239, PLEKHF2, FLT3, HOGA1, PTER,
DUOXA1, KLK2, BPNT1, PLA2G4D, LTB4R, TNFRSF10B, GPHA2, OPN4, KLK3, SOAT2, SPACA3, GFRAL, CCDC85B, LINC02913, LOC100132249, CYP2W1, CLPSL1, LOC100128288, HSPA9, LCN1, C6orf141, KCNA3, COX4I2, DEFB123, CIMAP1D,
G6PC3, C4orf46, IRGM, LINC00115, HLA-DOB, LCE2B, LOC399900, KLK14, MEFV, NCR1, CLUH, BCL9, GABRG3, PLBD2, MMRN2, NDST1, SHISA7, MARF1, TCN1, PI3, ADAM33, NPY4R, CGB5, GLCE, PRSS58,
BPIFB2, PARP2, OR2S2, EFHB, PRB3, KIR2DL4, GASK1A, CABP4, P2RX3, ADGRB3, ASB4, RBBP8NL, HOXD8, GPR15LG, GRB7, UBL4A, SYDE1, LHB, TNRC6A, OCM2, C16orf78, RALGAPB, NFX1, PPP1R11, GRIN2A,
RARG, EOLA1-DT, CIB3, ARHGEF38, RNU12-2P, PRSS54, MBD4, RARA, SPRY3, RAET1K, OR13C4, XCR1, TUT1, KRTAP10-2, RAD23A, OR10G2, CD244, LYZL1, ABHD10, C22orf39, MFAP3, HOXD9, TSHB, PABPC5, C20orf141,
VCF2, CEACAM19, GPR135, DCHS2, ZC3H12B, FLJ36848, TSPY1, LOC113230, JOSD2, FUT7, ADA2, CCL22, PRAMEF1, ICAM4, CIMIP7, NR2F1-AS1, KRT38, GRPR, SCGB1C1, ORM1, ZNF205, FOXJ3, VAPB, MFRP, TBXA2R,
TBKBP1, MNAT1, DAAM2, COL27A1, ALOXE3, ITIH6, SPINK7, ADAM8, NR5A2, ZNF750, PDE6G, LBX2, TMEM125, C1orf210, L3MBTL2, SLC6A17, OR4K2, ZDHHC19, OR4X1, KCNG4, ABITRAM, DOK2, C4BPB, CHM, PGBDF,
KRTAP5-AS1, TAS2R41, OR8I2, KRT76, OR10A6, CCDC70, GPAT2, CAMK2D, BMF, OR5V1, TNNT3, LINC00632, CR2, SNORC, TIGD4, TARM1, LOC220077, GPR107, TTLL8, BNIP3, PDLIM7, WDR81, BMP10, NFKBID, NDUFS5P2,
LRRC63, SLC17A4, LOC390760, NOP58, AFG1L, NHERF2, SPATA2L, UQCRQ, FADS2, GDNF, GVINP1, HYLS1, SMIM22, HTR3C, LOC100132977, AQP8, KRTAP10-5, ELK3, OR14C36, UCP3, ICOSLG, IPPK, NOS1, TGIF2LY, RPL26L1,
KCNV2, VN1R5, RNF207, MBD3L3, OR1F2P, RPL13A, HCFC2, PHLPP2, ZBP1, OR1S2, SYN2, ASMTL-AS1, UMOD, MYRF-AS1, MEF2D, HMGCS2, LCE1E, SYNM, SCN4A, NR2F2, KLHL21, SPATA32, SH2D2A, OR10G9, SPDYC,
SNX11, NEBL, MSGN1, PFKFB2, CFD, IGHG2, DCAF8L1, CRLF2, MMP9, CLEC4M, SLC4A10, RDH14, LSM3, LINC00319, FLG2, KRTAP12-1, DUX4L15, LOC100129852, IL36A, ZNF202, EPHA2, COMMD6, KRTAP4-1, PRSS36, PHETA2,
LOC646938, SLC26A1, OR2A4, PPP1R12B, ARID1B, UTS2R, ADAM6, NPAS3, IFIT5, ARHGAP10, GPR20, RABEP2, NDUFS5, SMPDL3B, KPLCE, WFDC12, NMUR2, ANO7, PARD6G-AS1, DPRX, IRGC, B3GNT6, RIN1, MIER2, UBE2DNL,
CDC42EP1, CLPS, GDF5, AQP7P1, ANGPT4, UBN2, SESN3, ZNF668, FCF1, SUPT20HL1, CNFN, RTN4R, PNMA8B, LOC644762, UNC13D, ERO1A, MAL, TEKT5, DEFB114, SLC22A11, PLA2G2A, PEX11B, LINC00304, SLC22A7, LHFPL5,
LINC00593, INTS1, DLX4, SDS, TTC23L, PPP1R27, MOS, GPATCH2L, ANKRD65, LOC653602, OR9G1, MAGEC3, ADIPOQ, KCNC4, PODXL, LINC00334, SLC46A3, MYL3, ALOX12B, SLC23A3, KATNIP, BMS1P2, C2CD4A, LOC100289143, GJB1,
TRIM51, LINC00475, MRPL46, UGT2A3, GNB3, ADCY10, CSHL1, LMAN1L, CXCR2P1, OR2B11, VWC2, PGAP2, FOXR1, UNC93B5, LOC729173, WEE2-AS1, WFS1, DCDC2B, HOXB9, PAXIP1-DT, OR51D1, ODF4, OR5C1, ZNF594, CSAG3,
SCGB1A1, STARD8, TMC4, FAM138F, SH3RF3-AS1, KRTAP19-8, MAN1A2, BRF1, SERPINB10, MAP7, LAT, ATXN7L2, TAAR5, MRPL36, LCN6, FOXI3, TMSB4XP8, SUN5, OR4D9, TEKT3, ALX1, MSLNL, OR8D1, PLCD3, MRGPRE,
LCE2D, LINC01278, TMEM40, CARD14, MEDAG, CYP11B1, KHDC1L, OR51G2, KRTAP2-3, R3HDML, STRC, NFYC, KRTAP9-8, DEFB129, ZFPM1, CACNA1I, ZNF677, ADAMTSL5, TTTY14, PGAP3, CXCL5, BROX, PTGES2-DT, FFAR1, UPK2,
SLC5A1, CHST5, LAMB2P1, AKR1C4, SLITRK3, AGRP, CTF1, TAFA1, DOC2GP, TBX19, AP1G2, DCLK2, SLC51B, NEUROG3, APOBEC3D, AMELY, TACR2, RAB41, MYOG, CYP1B1-AS1, PP14571, COX6A2, CHST13, CBX3P2, ORM2,
ECH1, SERINC4, AMH, DEFB136, DBX1, TCF23, OR11H12, UFSP1, MGC15885, ZNF415, GLIS3-AS1, NKX2-3, OR1E1, MAFIP, PTHLH, FLJ40288, SNX4, MAFG-AS1, KRTAP23-1, GUSBP5, IFNL2, TDRD6, NPW, LCE6A, MOGAT2,
POLR2F, LINC00315, KRTAP12-3, ABCC12, OR8G2P, GPSM3, CRMA, UBXN4, CYP3A43, MAB21L4, LOC440570, HMX3, HYCC1, PDCD1, DRICH1, LINC01126, LRG1, OR13H1, TNFRSF10C, DOK7, FAM90A27P, PRSS56, USH2A, TFAP2E, IL4I1,
MSR1, GHRHR, CXorf65, TMED6, PRSS21, AKAP14, WASH7P, GPR142, LY6G6F, RNASE2CP, SEMG2, KRTAP10-6, RAB39A, LOC401480, MEP1A, SYNGR2, OLMALINC, F2RL3, MAGEA12, KRTAP17-1, TMPRSS6, NDUFB1, LOC100128816, GPR68, LOC644794,
PCDHGC4, SDCCAG8, ZNF362, DRD4, COX18, SOFU1, HNF1A-AS1, ASCL4, LOC642131, SOWAHA, MON1B, MIR1-1HG, GRIP2, VPREB3, PPP1R16A, PRSS53, ARB2A, FHIT, SERPINB8, BMP15, KCND1, USP43, SLC35A1, LOC340085, PSORS1C2,
TMEM151A, INS, RLN3, LOC100129455, CCR5, SYCP1, ODAD1, TMEM198B, SIX5, INHBE, KRTAP12-2, LOC151174, RHBDL1, TAS2R50, ANKRD28, SYCN, ARPC3P3, MUC2, USP44, FREM3, SPATA46, ISLR, CFAP97, RNF187, CPA5,
ZAR1L, COL6A3, PRRT1, TP53TG3, CT62, TRIM35, XDH, VWA8, FAM178B, LENEP, CELA2B, FBXO28, PCNX2, PTPN22, PRR25, TIMD4, EPN2, SPINK4, LOC389199, ANO9, CT47A3, RASIP1, DCAF12L2, LOC284412, SNX22,
OXLD1, GIPR, JMY, GTF2F2, SERPINA11, ESM1, CABP5, ZNF341, DENND4A, CRYGN, VPREB1, FOXN3-AS2, ITIH1, ZFYVE26, EIF4G1, TCAM1P, ENTPD5, OR4D2, ZSCAN22, LBX2-AS1, CTXN1, GREM1, ACADL, COX16, LRRC41,
GGN, SCFD2, SLC45A2, RPL27, CD3E, GSX1, NANOS2, MROH6, ATP4A, OTUD6A, JCHAIN, ACVR2A, VPS9D1, KCNA2, MRPL2, OR4A47, ZBTB8A, POU2F2, MATN1, TMEM277P, CCL25, ADGRG3, KRTAP10-12, BMP3, LRIT2,
PNPLA2, INTS6L, CCN5, MIR7-3HG, ALDH3B1, LYPD3, UCN2, HIVEP3, CTRL, PCDHB1, ACTL8, CACNA1E, ZNF324, TLDC2, KCNK15, CCND3, EIF4ENIF1, NANOS1, ZNF703, NPBWR2, FAM201B, MUC6, CCR7, CSNK1D, TRIM51G,
FAM223A, MISP, POMGNT2, ADGRF2P, SERPINA6, MAGEA5P, KRT28, FLJ23867, SOX15, FKBP6, FRMPD3, PIP5K1P1, TCOF1, ZC3HC1, TMEM95, BCAM, CLDN7, LINC00442, HTRA4, GCM1, SPINDOC, FGF4, OR8H3, DEMA1, TTLL9,
NEU2, TOMM20L, TLX1, UPK3B, ADPRHL1, RSPH6A, POMC, SIRPB1, NKX2-5, OR6X1, C1QL3, KRTAP10-11, OR10C1, GDPGP1, HEY1, CHRM1, ALOX12P2, NFE2L3, MAP2K7, ASB16, ZNF879, PPM1M, KATNB1, MTNR1A, GGT5,
ADAMDEC1, SLC24A2, PLAAT5, ZNF814, SPRY1, RBM33, SLC25A47, CSPG4P2Y, KCNH3, SPANXD, CEBPE, LHFPL3, SLC6A16, PLCXD3, LOC100131943, TMEM150B, URAD, ZXDA, BNC1, SPI1, ECE2, KRTAP5-1, KRTAP5-11, HOXB6, TRIP12,
PRB4, KIAA1958, LOC648987, OR7G2, NMRAL1, APCS, ASB2, MYCN, FGF8, SACK1F, KRTAP5-4, SPNS2, IL9R, KIR2DL1, ERN2, JUP, TFF1, NOS2, HGC6.3, GRM2, ST3GAL4, NACC2, TBC1D10B, IL5, ZNF596,
LTBR, ADRB3, KRTAP10-3, CYP7A1, CBLC, LINC00608, KBTBD13, DKFZP434A062, SYN1, IQSEC2, LTA, ATG2B, DAB1, LINC02870, KCTD21, DRC5, ZNF235, EBI3, DICER1-AS1, OR4D11, OR10A2, CDH7, RAPGEF6, PROP1, GPR18,
TSSK1B, MAFA, VGLL2, KCNA10, SMARCA2, RXFP3, LINC01114, ZG16, SLA2, DGKQ, SPATA6L, MRGPRG-AS1, WFDC13, CYP11B2, CTRB2, EXOSC6, ASB16-AS1, OR52N5, GPR132, ZNF396, ELMOD2, ABCC6, ITGAL, HSPA1L, OR2T6,
GPHB5, KIR2DS4, OR10H3, PRSS57, RTN4RL2, TMBIM4, OR5A1, SMTNL1, GRK7, SIRPD, NAP1L6P, ABCC11, HNF1A, OR10K2, KRTAP20-2, GPR152, SGK1, ERCC6L2-AS1, PPP1R8, DUX4L3, TPSAB1, VWA7, FMN2, TTC24, HLCS,
GH2, RASA1, PAX1, RAB1B, KRT81, MSH4, ZNF767P, KRTAP3-1, WDTC1, EIF5AL1, PTPRCAP, ZNF547, C19orf67, VWA3A, GUCA2A, TPSD1, CYP2F1, GPR157, NEAT1, ZNF597, PCK1, ASB11, PALM3, PLA2G12B, LOC100129434,
C6orf136, USP18, KRT6C, ERVV-1, OR4D5, LOC100131315, FLJ45513, MIER1, KRTAP4-6, ZNF324B, LOC400553, AKR1E2, P2RY4, NPB, ADARB2-AS1, PTPRR, KLF16, IRAK2, FLJ13744, NUDT11, KLK12, SOCS3, LOC100272216, HMGXB4, NUDT2,
GALNT5, NLRP1, RNF139, PLAC1, POLR1HASP, TDRG1, RPH3AL, EVPL, ZNF496, RPL9, C11orf65, XIST, RBPJL, ARHGEF33, OTUD1, GORAB, PSG9, ALX3, NLRP12, KCNMB1, MGAT5, DEFB4A, IL34, MED7, OR10H5,
HIPK2, SLC22A10, OR6C74, TM2D1, STRN4, KLHDC7B, PRLHR, NIBAN3, KRTAP2-1, COPS7B, IFT70A, ZBTB7A, BEX1, LY6E, POLR2A, CD37, LOC100130093, DRD2, H1-7, MATCAP2, MTFP1, MYH8, DNASE1L2, AKAP5, TRGV5,
PRR21, GPRC5D, TMEM191B, SPANXB1, ARRDC2, ZNF579, MFAP3L, RBSN, RRM2B, MYOD1, LILRA6, LRRC20, GPAM, FAM219A, ACSBG2, SPDEF, CPE, PRAMEF12, LRRC43, GABRP, CMBL, TPP2, SLC5A10, DTX2, HCRTR1,
GPR32, SETD5, MGC34800, PLA2G15, RPS25, NBEAL2, TSPYL1, ZFP2, TAS2R46, FHIP1A, SLC48A1, OR51M1, OR4D6, NYAP1, KPNA5, PYY2, IL17RE, KRTAP4-12, NAT2, SGCD, OR2V2, SERPINE3, CYP17A1, KRTAP25-1, ZC3H12D,
FAAP24, ANKRD2, C11orf42, ACTL7B, PLAC4, ARL9, NEU3, KLF12, AJM1, INHBC, FUT8-AS1, YDJC, GHITM, TMCC1, IL4, TRIM17, NKX1-2, LINC00207, PIGL, EMILIN1, KRTAP13-4, HSF4, CNR2, TGM7, HTR7,
SYBU, NLRP5, PIM3, PRUNE1, PLP1, CFAP46, SNX15, CRYGA, FRA10AC1, TNXB, MYBPC3, GALNT6, ZDHHC21, ZNF142, MYCBPAP, EMC10, OR6W1P, KRTAP5-10, MAP1LC3C, RNF6, KRT35, MS4A6E, DUS1L, LOC730098, LCE3B,
OR6N2, MAB21L3, IYD, HOXB13, PITX3, SLC30A10, PLLP, PYM1, RUNX1-IT1, MRPS35, MRGPRD, BCORP1, LILRA1, CDK5R2, KLHL29, FOXC2, LOC646870, MATN4, OR5L2, DNAH17, THSD1, MAGEB2, HEXA-AS1, PRR22, BDKRB2,
MDFI, FERD3L, TMEM37, ARIH2OS, HOXC11, APOA1, ZNF239, GPX2, CCN4, POLM, KDM8, HAO1, CCNP, USP26, PANX2, LTBP4, NEK8, SYNGR4, SLC5A2, LINC00957, LOC440173, ADAD1, NXPH2, FSCB, OR51Q1,
DAB2IP, CPB1, ZACN, C9orf50, MYO1H, CGAS, CACNG4, FOXD1, PCDHGC5, CACNA1F, EVA1B, DPPA3P2, MLNR, ZNF688, TM9SF2, LIPJ, CYP4F2, KISS1, KRABD1, B4GALT2, CNPPD1, U2SURP, ATAD3C, DEFB107B, NGF,
BORCS8-MEF2B, PIERCE2, ERMARD, TAAR6, ZBTB7C-AS2, SPRR2E, CRYBB2, C1orf141, DROSHA, CCDC83, OSBPL7, MMP17, MKX, GKN1, CCDC163, NRROS, FDCSP, LEMD2, LTB4R2, SPANXN3, IRF8, AOC2, LINC01233, FAM204A, PERM1,
LAGE3P1, SMCO2, CPLX2, PLCXD2, LPIN3, SLC13A1, HNRNPH2, HECTD2, ZNF563, FAM151B, HSPC081, LARGE2, RHBDD3, FAM187B, AMOT, LZTR1, CSN3, KRT85, LOC728673, PCDHB12, BAALC-AS2, OR10G7, SGCA, PKD2L1, ADGRD1,
LANCL2, RNASE13, DIO3, LTN1, HOXD13, SLC38A8, LCE5A, USP54, SRPX, MIR22HG, MYH14, BHLHA15, PLXNA1, FOXI1, PRKRIP1, RPL24, NR3C2, OR2J2, SAMD10, KCNQ1DN, LCE1A, TLR5, DISP2, PCSK4, CUZD1,
OR6C65, PLA2G5, TAS2R39, LINC02897, OR2C1, FBXL19, QRFP, RNF215, LYG1, LPIN1, CDK18, C6orf58, RPL26, NUCB1, TNFSF13, CCNF, IDO1, OR10A5, SOX14, CBLL2, TRMT1L, ACKR3, ZNF770, BMS1P12, NME5,
ALDH3A1, KCNH4, MIOX, SLC17A9, FLJ32742, FBXL14, AJAP1, GUCY2GP, SSTR1, EXOC3L1, CATSPERD, LGALS2, NHS, SLC34A3, N4BP2L2, PCDHA8, DYNLT2B, LOC619427, IL17A, SLC25A2, VWCE, SPATA12, ZNF280B, C2orf80, CDH5,
SWSAP1, BMP8B, GABRR1, TRIM51EP, LEMD3, UGT3A1, GDPD4, LOC100131582, NUTM1, HS6ST2, EPOP, CAPN13, LY6G5C, ESPN, SLC39A14, C3orf22, CDH16, MIXL1, EXD2, LOC646050, TOMM7, KCNIP3, IQCF5, COLCA1, CORT,
TUB, OR2A2, ARHGEF37, LRRC3, ZBTB21, OR51A7, ANOS1, TMEM143, MED21, DDX11L2, CYP4Z2P, VAMP4, PM20D1, C12orf56, ADM2, ZCCHC14, LINC01191, TTLL11, RGSL1, PODN, LMOD1, APOBEC3H, SPRR1B, MRPL42P5, NLRP9,
CCDC6, MTA2, NFIC, CEP57, ZNF613, TIRAP, ADCYAP1R1, MPC2, RSPH10B, OR52W1, GAB4, ACR, FAR2P1, IFI35, STEAP4, RUFY4, OR56B1, REG4, NAPSA, OTOP2, IVL, MIR137HG, HENMT1, PLGLB2, ITGA11,
CDKN2AIP, UPB1, SERHL2, OR11H1, KCNC1, ZAN, OR2G6, DNAAF11, SLC22A23, ATRNL1, LAMP3, KCTD8, ARL4A, DNMT3L, TRIM60, SPIN2A, RFPL4B, SART3, AIRE, CCDC185, NOCT, KLHDC7A, MMACHC, TMEM38B, DNAH3,
TSSK3, IP6K3, HAND1, STARD7, PGPEP1L, SSTR3, FIBCD1, OR5I1, NCKAP1, HAND2, KLRF1, MUC3A, NDUFAF7, PTH2, HAAO, CYP4F12, SLC35G5, GORASP1, VCY, ALDH3B2, TRIM71, EVX1, ZG16B, NUCB2, OR5K3,
LOC100289290, TASOR, DEFB103B, GDA, SPMIP9, ZNF433, REG3A, ULK4, CD7, TMOD4, ZNF571, ST20, IGF2-AS, LIME1, S100A5, ZHX1, DLX3, OR2W3, HAP1, LINC00313, CDAN1, ZNF625, KRT14, PYGM, TEX13B,
DOT1L, GGTLC1, BSND, TRIM48, ZC3H10, RPS15A, ZNF16, AKAP7, TSNARE1, LTBP2, MAGEB18, ANKRD50, OR10K1, SLAMF6, MTERF4, ADAMTSL1, PPP3CA-DT, SAR1A, LOC100130700, HFE, CIZ1, IL24, SSTR4, FGF13, MRPL52,
LCN9, AGXT, RBAKDN, LOC401805, USP35, KRTAP4-11, ATG5, CEBPD, GOLGA5, MAGEB1, CRNN, ORMDL3, IGSF23, MYO15B, CCL24, PROX2, IL13RA2, PRDM6, BHLHE22, OR51T1, PRF1, SHANK2-AS3, INSL4, OR7D4, CFAP96,
ODAPH, NKX6-3, PARP10, LOC441666, FAM47A, TTLL3, HAMP, OPRM1, GMFB, GREM2, BSPH1, ZNF19, ADGRF1, TULP2, GABRG2, FCHO1
